# NR2E3 (nuclear receptor subfamily 2 group E member 3)

Organism: Homo sapiens
Source: ChEA3 tissue library, heart
Content: genes co-expressed with the factor in samples of this tissue

Co-expressed genes (300):
SFTA3, RP11-131M6.1, ALDH3B2, ACSM5P1, OR6U2P, PARP4P3, LY6D, RP11-690I21.3, KRT6B, RP3-511B24.5, SIGLEC22P, AC018735.1, AC144568.4, ZNF705A, RNF186, SLC25A24P1, FAM3D, RNASE3, SPDYE18, AP005242.1, AC016582.2, OR4N2, PPP1R42, CTD-2285G11.1, RBBP4P2,
RP11-73B2.6, DRC11L, RP11-211N8.3, RP11-346J10.2, RP11-403P17.5, F11, PPP1R2P10, INHCAP, RP11-204M4.2, PFN1P3, RP3-369A17.2, PKD1L3, MGAM2, RP5-937E21.8, RP11-402G3.5, RP11-403I13.4, AGAP13P, RP11-885B4.2, DPPA2P4, MRPL35P3, MT1DP, BMS1P21, AC000095.12, FAM238A, OR2A1,
EEF1DP2, MUC5B, SNX18P26, RP3-465N24.5, CYP4F2, RP11-69H7.2, PGBD4P3, CYP2G1P, XXBAC-BPG181B23.6, IGKJ2, RP11-506K19.1, AC090958.5, FAM25A, BP-2171C21.2, ACOT6, IL36RN, MUC22, RP11-84A14.6, HCG22, AC010731.4, LRCOL1, TMEM238L, TMEM61, TRGV2, RP11-1221G12.2,
RBM8B, CTC-295J13.3, GLUD1P2, UGT1A6, PRSS51, OR5BK1P, DPYS, KRT6C, DEFB109D, GOLGA8M, RP11-6L6.2, PPP1R2P1, NCOR1P1, RP11-382B18.5, DEFB109B, RP11-213G2.1, XX-FW81066F1.2, PTMAP4, CCDC179, RP11-475I24.9, RP11-1036E20.7, TRIM26BP, DMBT1, ENPP7P4, KRT13,
C3orf85, AP002884.2, RP11-369J21.13, TSGA13, CH17-385C13.2, SAA4, SCGB1A1, RP4-614O4.11, RP4-803A2.2, RP11-23J9.6, ZP3RP, RPS21P4, PFN1P4, GPR79P, RP11-17M15.2, RPL23AP34, RP11-495P10.10, NUP210P3, CFAP99, ENO4, OR2A42, RP11-15B24.3, NUPR2, ERICH6, CTD-2547E10.6,
RP11-551L14.8, TAT, PTP4A1P6, SMIM2, TP53TG3, TEX21P, SAA2-SAA4, HNRNPCP2, HCG27, FAM187B2P, RP11-353N4.5, OFD1P6Y, HSFY2, ACKR5, BMS1P12, KRT6A, PRYP3, AC130709.1, OR52H2P, RP11-343C2.9, FAM91A3P, ACSM4, AC005779.2, RP11-407P15.1, BMS1P3,
OR8T1P, AC009120.3, CCDC196, C4BPA, ULK4P2, RP11-262H14.11, UGT2B10, ST3GAL1P1, NBPF5P, HMGN2P27, RP3-401D24.1, TRGV1, OR52V1P, KRT4, KRT5, TRDC, ANTXRL, CTD-2207L17.1, AC007272.3, HNRNPCP3, MIPEPP3, ESRRAP2, CPHL1P, RP11-613H2.1, ATP13A5,
KRTAP5-2, CTD-2313N18.7, HMGB1P35, TEX12, TMED6, RP11-50E11.2, ACMSD, LGALS9B, RP11-274B21.13, PDZK1P1, AKR1C8, AGAP10P, OR7E126P, RP11-686G8.1, FAM25BP, ULK4P1, CH17-478G19.2, RP1, RNASE2, TPBGL, ULK4P3, SMURF2P1, AC010642.2, GJA9, CFAP47,
WEE2, ANTXRLP1, NUS1P2, SRD5A2, CXorf49, CXorf49B, RPSAP41, XXBAC-BPG32J3.20, RP11-343C2.7, RP3-391O22.3, SCEL, LGALS17A, RP11-506B6.7, VPS11, SPTLC1P1, RP11-553K23.2, MEI4, LYPD8, CDR1, CALHM6, GCSHP3, LRRC37A11P, IGHE, RP11-392E22.5, PFN1P6,
ZBTB32, PDE4DIPP4, ST13P15, SEPTIN14P19, RP11-145E5.5, ZBTB45P1, RFPL1, ENDOU, AC007389.1, ERLEC1P1, GHRL, AC213203.1, BMS1P7, ANKRD20A11P, RP11-403I13.9, AQP2, OR2A4, RP11-98L12.2, AC025263.3, C3orf86P, CCDC192, GS1-259H13.13, MKRN3, ANKRD18DP, RPL13P6,
RP11-795F19.5, RP11-1223D19.2, AC004381.8, CATSPERZ, KRT89P, ZNF839P1, MS4A15, CSAG2, FAM90A26, CPO, RP11-104G3.2, ALDH3A1, SRP54-AS1, BMS1P22, TSSK2, SFTA2, SPINK7, HLA-J, RP11-508N22.9, H2BP1, RAB44, RP11-123K3.4, TSSK1B, AC005752.10, CTC-459F4.6,
KRT8P47, RP11-141C7.5, UGT2B7, FXYD2, FTCDNL1, RP11-340E6.1, SUGT1P3, RP11-342A23.1, RP13-33H18.1, MISFA, CTD-2649C14.1, RP5-1173I20.1, RP11-848G14.2, LILRA3, TP53TG3D, HNRNPA1P7, C20orf204, RP11-6B6.3, AC027682.1, CDIPTOSP, RPL23AP18, SYNJ2BP-COX16, RP11-55J15.2, RP11-323I15.3, RPL23AP87
